# SMAD1-19796622

Organism: Mus musculus
Source: Enrichr library ESCAPE
Set type: gene sets from embryonic stem cell studies: binding targets, perturbation responses, interactions and screen hits
Resource: http://www.maayanlab.net/ESCAPE/

Up-regulated or higher (200):
1700001K23Rik, 1700016P03Rik, 1700018M17Rik, 1700095B10Rik, 1700122O11Rik, 1810065E05Rik, 2310065F04Rik, 2610028H24Rik, 2900026A02Rik, 4833419E13Rik, 4930422C21Rik, 4930432N10Rik, 4930444P10Rik, 4930448I18Rik, 4930449I04Rik, 4930452G13Rik, 4930484I04Rik, 4931432E15Rik, 4932435O22Rik, 4933405D12Rik, 4933436I20Rik, 8430423G03Rik, 8430426J06Rik, A230006K03Rik, A330023F24Rik,
A430048G15Rik, A430057M04Rik, A430090L17Rik, A530065N20Rik, A630010A05Rik, A630081D01Rik, A730006G06Rik, A730045E13Rik, Adam29, Adh6a, Alx3, Anxa13, Apold1, Arpp21, B3galt1, B830008J18RIK, BC017647, Bhmt, Bmp10, C3ar1, C78900, C79589, C80143, Cacna2d2, Cadm3,
Casp4, Cd44, Cdk14, Cdk15, Ceacam13, Chdh, Chrm1, Clic3, Cmtm1, Colgalt2, Ctla2a, Cyp4f15, D2Ertd168e, D630024D03Rik, DBPHT1, Dcst1, Defb26, Dlx1as, Dmrtc1b, Esr1, Fcrlb, Ferd3l, Fev, Fgf16, Foxf2,
Gabra5, Galnt17, Garin5b, Gata6, Gatd3a, GM1358, GM1643, GM1726, Gm4166, Gm4793, Gm5105, Gm5533, Gpr6, Grin1, Grm5, Gucy1a1, Helt, Hoxc4, Hpse, Hsd17b6, Hsh2d, Htr1d, Ifnk, Igfbp5, Igkv4-86,
Il31ra, Ins1, Kcnf1, Kcnh8, Kcnk15, Klb, Krtap21-1, Lcn10, Lfng, LOC382131, LOC626904, LOC665276, Lt1, Magea9, Mageb11, Map3k8, Mat1a, Megf11, Mug1, Nkain2, Npr3, Nrp2, Ntng1, Or10al4, Or12e8,
Or2y12, Or4b12, Or4c10b, Or4c11b, Or52b4, Or56b1b, Or5w17, Or6b13, Or6b3, Or6c5c, Or7e165, Otop2, Pag1, Pax2, Pax3, Pcdh15, Pcdhb12, Pcdhgb7, Phospho1, Pkd1l3, Pla2g10os, Plek, Ppp1r2-ps7, Prdm6, Proz,
Psapl1, Ptprtos, Rassf2, Dsc1, Rep15, Rgs7bp, Rhbdd1, Rpl10a-ps2, Rtl1, Sash3, Scai, Scg3, Scn5a, Sgcg, Sgpp2, Sh2d6, Slc22a1, Slc24a5, Slc25a34, Slc28a2, Slc39a12, Sox1, Speer4e1, Srrm4, Sv2c,
Syt16, Taar2, Taar7f, Tcam1, Tcf23, Tcp10a, Terb1, Tex55, Tfec, Tgfb1, Tmc2, Tmem89, Trp63, Tspear, Ttll8, Ube2l6, Ugt1a5, Uox, Vmn1r185, Vmn1r193, Vmn1r23, Vmn1r33, Wnt7b, Zfp697, Zic4

Down-regulated or lower (215):
Ceacam18, Lta, Tmem255b, Kat6a, Tspan32, Spmip9, F830210D05Rik, Ddhd1, Kif28, Kcnq3, Rufy2, Or5k1, Kcnab3, Rnf182, Zfp518a, Gm5577, BC049715, A330048O09Rik, Saa2, Lonrf1, Pgpep1l, Tpcn1, Tdpoz4, Hnmt, Ift70a1,
A930025A13Rik, Ggt7, Kcng1, Cttnbp2, Ncmap, Nova1, Anks1b, Gata3, Coch, Ntrk1, Lrrc46, Fads3, Gcm2, AU015228, Dsg1b, Spaca1, Gata4, Apol7b, Atp2b4, Rnf133, Cldn10, Sox2ot, Samt4, Hoxa6, Txndc2,
Astn1, Tmed6, Nlrp14, A630001O12Rik, Tlr5, Hmcn1, Fabp12, Tfap2d, Adam22, Tbx18, Gabra1, Gdf11, Slco6b1, 1700052I22Rik, BC040756, Angptl3, Catsperb, H2bc18, Slc35f1, Plce1, Vmn2r53, Ppara, Frg2f8, Slc18a1, Krtap4-13,
Chct1, Scnn1g, Mcmdc2, 1700024F20Rik, C8a, Mirt1, Uroc1, Vmn1r208, Celf5, Tnfrsf22, Rfx6, AW822252, Larp4b, Igkv8-31, Gja3, Acot5, Pabpc6, Blk, Svet1, Sncaip, Gzmn, Kcns1, Fgf10, Podn, Mapre3,
4930426I24Rik, Them7, Gm16478, Tcf21, Gm7244, BC051019, Or10aa1, Gast, Hoxb13, Fat4, Prl4a1, Mir9-2hg, Tgfa, Trim50, Slitrk4, Erln, Tagap1, Msx2, Fndc7, C78205, Areg, Gngt1, Or1j13, A230055J12RIK, Dlx4,
Gabrr3, Msx1, Magee2, Lrrc31, Nol4l, Pcp4l1, BC065403, Mgat4c, Celf6, Nlrp10, Gm14206, 9330162G02Rik, Xkr6, Wnt16, Pcdh17, Abo, Lmx1a, Clec2l, Usp9y, Cmya5, Pde11a, Rtl5, Or8b40, Tex12, Sphkap,
4930515G16Rik, Cdhr5, N4bp2l1, D17Ertd165e, Stk39, Pcdh8, Or1e1, Gabrq, Hr, Krt23, 9530059O14Rik, Cenpf, 1700041G16Rik, Abca13, Prdm8, Usp17lc, Slc22a4, Gys2, Nlrp9b, Or8b35, Tbx1, Slc6a1, Fgf22, Cacng6, Obox3,
Asz1, B3gnt3, Myrfl, Id3, Cdx1, Atf7ip2, Zyg11a, Id1, Sbspon, Daam2, Dnah7a, Nap1l5, Gm14015, Trim30a, Or5g25, Zfp933, Sgcz, Ccdc89, Zswim5, Speg, 5830428M24Rik, Ephb1, Atp1a4, 1600029I14Rik, Tsga8,
Spz1, D13Ertd42e, Sohlh1, D18Ertd613e, Ptprd, C87161, Zfp516, Asb7, Vwa3b, 1700101G07RIK, Gm13344, 4930533B18Rik, 0610005C13Rik, Atxn1, Prg4

Study: PMID:19796622
